PMC1933372__F3
Homo sapiens, Harmonizome dataset PFOCR Pathway Figure Associations 2024

RAN regulation pathway constituents exhibiting abundance changes, with a figure adapted from the GeneGo MetaCore database (Pathway Figure Optical Character Recognition, )

Study: PMC1933372
Link: https://pfocr.wikipathways.org/figures/PMC1933372__F3.html
Set type: pathway
Association: protein-pathway associations extracted from figures in published literature
Measurement: association by literature curation

Genes (8):
- RANGAP1 (Ran GTPase activating protein 1)
- RANBP3 (RAN binding protein 3)
- RCC1 (regulator of chromosome condensation 1)
- RANBP1 (RAN binding protein 1)
- RAN (RAN, member RAS oncogene family)
- RANBP2 (RAN binding protein 2)
- SUMO1 (small ubiquitin like modifier 1)
- OTP (orthopedia homeobox)
